Organism: Mus musculus
Source: Gene Ontology annotations
Aspect: biological process
Evidence codes: IBA biological aspect of ancestor; IEA electronic annotation; IGI genetic interaction; ISO sequence orthology; ISS sequence or structural similarity

Genes annotated directly (12):
- Pds5b (PDS5 cohesin associated factor B): involved in, IEA; ISS; IBA; ISO
- Mau2: involved in, IEA; ISS; ISO
- Pds5a (PDS5 cohesin associated factor A): involved in, IEA; IBA; ISO
- Chtf8 (CTF8, chromosome transmission fidelity factor 8): involved in, IEA
- Nipbl (NIPBL cohesin loading factor): involved in, IEA; ISO
- Haspin (histone H3 associated protein kinase): involved in, ISS; ISO
- Pttg1 (pituitary tumor-transforming gene 1): acts upstream of or within, IGI with Cdc20 PMID:17325031
- Cdc20 (cell division cycle 20): acts upstream of or within, IGI with Pttg1 PMID:17325031
- Dscc1: involved in, IEA
- Pogz (pogo transposable element with ZNF domain): involved in, ISS; ISO
- Cdca5 (cell division cycle associated 5): involved in, IGI with UniProtKB:Q96FF9 PMID:21111234; ISS; IBA; IEA; 1 more
- Hdac8 (histone deacetylase 8): involved in, ISS; IEA; ISO

Genes annotated directly: involved in, IBA (4):
Esco1, Esco2, Naa50, Smc3

Further genes annotated to more specific terms (5):
- Cdk11b (cyclin dependent kinase 11B)
- Rb1 (RB transcriptional corepressor 1)
- Sgo2a (shugoshin 2A)
- Sgo1 (shugoshin 1)
- Sgo2b (shugoshin 2B)

GO term: mitotic sister chromatid cohesion
The cell cycle process in which the sister chromatids of a replicated chromosome are joined along the entire length of the chromosome, from their formation in S phase through metaphase during a mitotic cell cycle. This cohesion cycle is critical for high fidelity chromosome transmission.
Identifier: GO:0007064
Parent terms: is a sister chromatid cohesion
Child terms with annotated genes: establishment of mitotic sister chromatid cohesion (2); maintenance of mitotic sister chromatid cohesion (4); mitotic sister chromatid cohesion, centromeric (5)
